Organism: Saccharomyces cerevisiae S288C
Source: Alliance of Genome Resources disease annotations
Evidence codes: IMP mutant phenotype; ISS sequence or structural similarity

Associated genes (1):
- VPS1 (dynamin-like GTPase VPS1): implicated, IMP PMID:37060997; IMP PMID:28357347; ISS based on DNM2 (Hsa) PMID:37060997; 1 more

Disease: Charcot-Marie-Tooth disease dominant intermediate B
A Charcot-Marie-Tooth disease intermediate type that has material basis in mutation in the gene encoding dynamin-2 (DNM2).
Identifier: DOID:0110197
Synonyms: Charcot-Marie-Tooth Neuropathy, Dominant Intermediate B; CMTDI1; CMTDIB; DI-CMTB; DNM2-related intermediate Charcot-Marie-Tooth neuropathy
Parent terms: is a Charcot-Marie-Tooth disease intermediate type; is a autosomal dominant disease
